GOBP_CELLULAR_RESPONSE_TO_ZINC_ION_STARVATION
Mus musculus, MSigDB 2026.2.Mm, GO biological process

cellular response to zinc ion starvation

Exact source: GO:0034224

Members (5):
Fos Tnfrsf11a Slc39a5 Slc39a4 Jun
